Organism: Homo sapiens
Source: Harmonizome dataset Pathway Commons Protein-Protein Interactions
Set type: interacting protein
Association: protein-protein associations from low-throughput or high-throughput protein-protein interaction data
Measurement: association by data aggregation

Genes (17):
- TAF1 (TATA-box binding protein associated factor 1)
- ANXA6 (annexin A6)
- MYC (MYC proto-oncogene, bHLH transcription factor)
- CFH (complement factor H)
- CD81 (CD81 molecule)
- CFB (complement factor B)
- FHOD1 (formin homology 2 domain containing 1)
- CR1 (complement C3b/C4b receptor 1 (Knops blood group))
- C3 (complement C3)
- MAX (MYC associated transcriptional regulator X)
- CD19 (CD19 molecule)
- CFP (complement factor properdin)
- IFNA1 (interferon alpha 1)
- IFITM1 (interferon induced transmembrane protein 1)
- HNRNPU (heterogeneous nuclear ribonucleoprotein U)
- TP53 (tumor protein p53)
- FCER2 (Fc epsilon receptor II)

Gene set: CR2
complement component (3d/Epstein Barr virus) receptor 2. This gene encodes a membrane protein, which functions as a receptor for Epstein-Barr virus (EBV) binding on B and T lymphocytes. Genetic variations in this gene are associated with susceptibility to systemic lupus erythematosus type 9 (SLEB9). Alternatively spliced transcript variants encoding different isoforms have been found for this gene.[provided by RefSeq, Sep 2009] (NCBI Entrez Gene Database, 1380)
Link: http://www.ncbi.nlm.nih.gov/gene/1380
